transition metal ion transport (GO:0000041)
Drosophila melanogaster, FlyEnrichr library GO Biological Process 2018

Set type: genes annotated to a Gene Ontology biological process

Genes (12):
Zip99C, trp, trpl, Ctr1B, Mvl, Ctr1C, foi, ZnT41F, Ctr1A, Cox17, Trpgamma, ZnT33D
